# presumptive structure

Organism: Danio rerio
Source: FishEnrichr library Anatomy GeneRIF
Set type: genes linked to the term through PubMed papers that mention both

Genes (53):
- znf703 (zinc finger protein 703)
- olig2 (oligodendrocyte lineage transcription factor 2)
- irf6 (interferon regulatory factor 6)
- cyp26a1 (cytochrome P450 family 26 subfamily A member 1)
- cyp26c1 (cytochrome P450 family 26 subfamily C member 1)
- lmo4b (LIM domain only 4b)
- il7r (interleukin 7 receptor)
- esrra (estrogen related receptor alpha)
- cxcl12a (C-X-C motif chemokine ligand 12a)
- six3b (SIX homeobox 3b)
- zic1 (zic family member 1 (odd-paired homolog, Drosophila))
- foxp2 (forkhead box P2)
- notch1b (notch receptor 1b)
- 192346
- cdo1 (cysteine dioxygenase, type I)
- ar (androgen receptor)
- foxa3 (forkhead box A3)
- pax8 (paired box 8)
- meis1b (Meis homeobox 1 b)
- bmp4 (bone morphogenetic protein 4)
- boc (BOC cell adhesion associated, oncogene regulated)
- fzd7b (frizzled class receptor 7b)
- znf503 (zinc finger protein 503)
- robo2 (roundabout, axon guidance receptor, homolog 2 (Drosophila))
- sfrp1a (secreted frizzled-related protein 1a)
- scarb2a (scavenger receptor class B, member 2a)
- gsc (goosecoid)
- mycn (MYCN proto-oncogene, bHLH transcription factor)
- bmp2b (bone morphogenetic protein 2b)
- lef1 (lymphoid enhancer binding factor 1)
- slit1a (slit homolog 1a (Drosophila))
- igf1 (insulin like growth factor 1)
- sox9b (SRY-box transcription factor 9b)
- pax6a (paired box 6a)
- cxcr4b (C-X-C motif chemokine receptor 4b)
- dbx1b (developing brain homeobox 1b)
- wls (Wnt ligand secretion mediator)
- pax2a (paired box 2a)
- wdr81 (WD repeat domain 81)
- nr2e3 (nuclear receptor subfamily 2, group E, member 3)
- amh (anti-Mullerian hormone)
- cyp26b1 (cytochrome P450 family 26 subfamily B member 1)
- anos1a (anosmin 1a)
- wnt8a (wingless-type MMTV integration site family, member 8a)
- pcdh19 (protocadherin 19)
- cyp19a1a (cytochrome P450 family 19 subfamily A member 1a)
- sox9a (SRY-box transcription factor 9a)
- tbx22 (T-box transcription factor 22)
- rax (retina and anterior neural fold homeobox)
- otpb (orthopedia homeobox b)
- nlk2 (nemo-like kinase, type 2)
- cdx4 (caudal type homeobox 4)
- nr2e1 (nuclear receptor subfamily 2, group E, member 1)
